Curated Gene Ontology annotations of one organism
Evidence codes: ISS sequence or structural similarity

mitochondrial inner membrane (cellular component, GO:0005743)
- mt-cyb (Cytochrome b): located in, ISS

Organism: Acipenser persicus
